Organism: Mus musculus
Source: MSigDB 2026.2.Mm, GO biological process

Members (19):
- Adora1 (adenosine A1 receptor)
- Akap8l (A kinase anchor protein 8-like)
- Alkbh5 (alkB homolog 5, RNA demethylase)
- Cpsf6 (cleavage and polyadenylation specific factor 6)
- Ddx39a (DEAD box helicase 39a)
- Dhx9 (DExH-box helicase 9)
- Hhex (hematopoietically expressed homeobox)
- Iws1 (IWS1, SUPT6 interacting protein)
- Khdrbs1 (KH domain containing, RNA binding, signal transduction associated 1)
- Ncbp2 (nuclear cap binding protein subunit 2)
- Nrde2 (nrde-2 necessary for RNA interference, domain containing)
- Nsun2 (NOL1/NOP2/Sun domain family member 2)
- Nup153 (nucleoporin 153)
- Ranbp2 (RAN binding protein 2)
- Setd2 (SET domain containing 2)
- Thoc2 (THO complex 2)
- Thoc5 (THO complex 5)
- Tpr (translocated promoter region, nuclear basket protein)
- Wnk1 (WNK lysine deficient protein kinase 1)

Gene list: GOBP_REGULATION_OF_NUCLEOBASE_CONTAINING_COMPOUND_TRANSPORT
regulation of nucleobase-containing compound transport
Exact source: GO:0032239
